Set: GTSE1-DT
Species: Homo sapiens
Database: Enrichr library lncHUB lncRNA Co-Expression
Set type: genes whose expression correlates most with the named gene across public RNA-seq samples
Resource: https://amp.pharm.mssm.edu/lnchub/

Genes (100):
AARS1, ACO2, ALKBH4, ANKRD54, ARIH2OS, ATP6V1E1, ATXN10, BAP1, BCL7A, BSND, C11orf68, C11orf71, C19orf25, C3orf18, CD2BP2, CDIP1, CDPF1, CENPBD1P, CNBD2, CYB5D2, DCAKD, DEAF1, DGCR6L, DNAL4, DUSP15,
DYNLL2, EID2B, EIF4ENIF1, ELAC1, ELP6, ENDOV, ESS2, EVI5L, FAM218A, FBXL9P, FBXO44, GGA1, HCN2, HEXIM2, HIRIP3, HSD11B1L, IFT27, INCA1, INSYN1, IPO13, KAT5, KLHL22, L3MBTL2, MAGEF1, MAPDA,
MBLAC1, MDP1, MED9, NCAPH2, NDUFA6, NICN1, NT5M, ODAD3, PELI3, PEX12, PEX39, PFN2, POLDIP3, POLR2F, POLR3H, POMGNT2, PPP1R3E, PRPSAP2, PSME3IP1, PVALB, RECQL5, RNASEH2C, SGTA, SLC2A11, SMDT1,
SMIM11, SMIM11B, SNRNP25, SNU13, TAB1, TANGO2, TBC1D14, THAP7, TMEM129, TMEM8B, TRMU, TSR2, TTLL1, TUBG2, TXN2, TZMP1, UCK1, USP11, YJU2, ZBED11, ZBED8, ZBTB47, ZCWPW1, ZMAT5, ZNF821
